Organism: Homo sapiens
Source: Enrichr library PheWeb 2019
Set type: genes mapped to variants associated with a trait
Resource: http://pheweb.sph.umich.edu/

Genes (22):
LEF1, FAM9B, GPR151, PNPLA3, HDGFL1, TRIB1, SEZ6L, PAQR3, VEZT, FIP1L1, CTPS2, RP11-45H22.3, CMYA5, PITX2, MCF2L2, PDGFRA, OLFM4, SERPINA1, DPP10, DPPA4, TNS1, ST3GAL1

Gene set: Abnormal results of function study of liver
